Set: heterochromatin maintenance involved in chromatin silencing (GO:0070870)
Species: Drosophila melanogaster
Database: FlyEnrichr library GO Biological Process GeneRIF Predicted zscore
Set type: genes predicted for the term from their co-expression with genes already linked to it

Genes (43):
Cpsf100 polybromo atms hay Uba2 pont Top2 Ran pea csul sub Hel25E Bub3 pnut egg Chro Cep135 rept wls Snr1 Cbp80 mod(mdg4) polo smo Cdc6
MRG15 pbl Klp67A hpo Ctps asl Apc2 aurB SoYb kuk Cul1 Prp40 gammaTub23C Kdm4A mof asun HDAC1 CoRest
